Organism: Homo sapiens
Source: Gene Ontology annotations
Aspect: molecular function
Evidence codes: IBA biological aspect of ancestor; IDA direct assay; IEA electronic annotation; ISS sequence or structural similarity

Genes annotated directly (9):
- CNGB3 (cyclic nucleotide gated channel subunit beta 3): enables, IDA PMID:12815043; IBA; IEA
- HCN1 (hyperpolarization activated cyclic nucleotide gated potassium channel 1): enables, ISS; IEA
- CNGA3 (cyclic nucleotide gated channel subunit alpha 3): enables, IDA PMID:12815043; IBA
- CNGA1 (cyclic nucleotide gated channel subunit alpha 1): enables, IDA PMID:34699778; IBA
- HCN4 (hyperpolarization activated cyclic nucleotide gated potassium channel 4): enables, IDA PMID:10228147; IDA (part of SA node cell action potential) PMID:12750403; IDA PMID:16407510; IEA
- CNGB1 (cyclic nucleotide gated channel subunit beta 1): enables, IDA PMID:34699778; IBA; IEA
- CNGA2 (cyclic nucleotide gated channel subunit alpha 2): enables, IBA
- HCN2 (hyperpolarization activated cyclic nucleotide gated potassium and sodium channel 2): enables, IDA PMID:10228147
- CNGA4 (cyclic nucleotide gated channel subunit alpha 4): enables, IBA

Complexes and other annotated entities (1):
- HCN4 channel complex: enables, IDA PMID:16043489

GO term: intracellularly cAMP-activated cation channel activity
Enables the transmembrane transfer of a cation by a channel that opens when intracellular cAMP has been bound by the channel complex or one of its constituent parts.
Identifier: GO:0005222
Synonyms: intracellular 3',5' cAMP activated cation channel activity; intracellular 3',5'-cAMP activated cation channel activity; intracellular adenosine 3',5'-cyclophosphate activated cation channel activity; intracellular cAMP activated cation channel activity; intracellular cAMP-activated cation channel activity; intracellular cyclic AMP activated cation channel activity
Parent terms: is a intracellularly cyclic nucleotide-activated monoatomic cation channel activity
